long-chain fatty-acyl-CoA catabolic process
Macaca mulatta, Gene Ontology annotations

The chemical reactions and pathways resulting in the breakdown of long-chain fatty-acyl-CoAs, any derivative of coenzyme A in which the sulfhydryl group is in a thioester linkage with a long-chain fatty-acyl group. A long-chain fatty acid has an aliphatic tail containing 13 to 22 carbons.

Identifier: GO:0036116
Synonyms: long-chain fatty-acyl-CoA breakdown; long-chain fatty-acyl-CoA catabolism; long-chain fatty-acyl-CoA degradation
Parent terms: is a long-chain fatty-acyl-CoA metabolic process; is a fatty-acyl-CoA catabolic process
Aspect: biological process
Evidence codes: IEA electronic annotation

Genes annotated directly (1):
- ACOT7 (acyl-CoA thioesterase 7): involved in, IEA
